Organism: Homo sapiens
Source: GenCC gene-disease validity submissions

Genes (1):
- NLRP3 (NLR family pyrin domain containing 3): strong (autosomal dominant, Genomics England PanelApp); strong (autosomal dominant, Labcorp Genetics (formerly Invitae)) PMID:14630794 PMID:16447225; supportive (autosomal dominant, Orphanet) PMID:12032915 PMID:15801036; definitive (autosomal dominant, G2P) PMID:12032915 PMID:12483741; 1 more

Disease: CINCA syndrome
Identifier: MONDO:0011776
